# (R,S)-4-hydroxy-2-oxoglutarate aldolase activity

Organism: Aspergillus nidulans FGSC A4
Source: Gene Ontology annotations
Aspect: molecular function
Evidence codes: IEA electronic annotation

Catalysis of the reaction: 4-hydroxy-2-oxoglutarate = pyruvate + glyoxylate. Can act on both the (4R) and the (4S) enantiomers of 4-hydroxy-2-oxoglutarate.

Genes annotated directly (1):
- AN1503: enables, IEA

Identifier: GO:0008700
Synonyms: 2-keto-4-hydroxyglutarate aldolase activity
Parent terms: is a oxo-acid-lyase activity
